Organism: Macaca mulatta
Source: Gene Ontology annotations
Aspect: molecular function
Evidence codes: IBA biological aspect of ancestor; IEA electronic annotation

Genes annotated directly (6):
- AEN (apoptosis enhancing nuclease): enables, IBA; IEA
- ISG20: enables, IEA; IBA
- ISG20L2: enables, IEA; IBA
- REXO1: enables, IEA; IBA
- REXO4: enables, IBA; IEA
- REXO5: enables, IBA; IEA

Genes annotated directly: enables, IEA (5):
ENPP1, PDE12, WRN, XRN1, XRN2

Further genes annotated to more specific terms (63):
- A0A5F7ZTT7
- APEX1 (apurinic/apyrimidinic endodeoxyribonuclease 1)
- APEX2 (apurinic/apyrimidinic endodeoxyribonuclease 2)
- APLF (aprataxin and PNKP like factor)
- CNOT1 (CCR4-NOT transcription complex subunit 1)
- CNOT2 (CCR4-NOT transcription complex subunit 2)
- CNOT6 (CCR4-NOT transcription complex subunit 6)
- CNOT6L (CCR4-NOT transcription complex subunit 6 like)
- CNOT7 (CCR4-NOT transcription complex subunit 7)
- CNOT8 (CCR4-NOT transcription complex subunit 8)
- CPSF3 (cleavage and polyadenylation specific factor 3)
- DCLRE1A (DNA cross-link repair 1A)
- DCLRE1B (DNA cross-link repair 1B)
- DCLRE1C (DNA cross-link repair 1C)
- DCP2 (decapping mRNA 2)
- DIS3 (DIS3 homolog, exosome endoribonuclease and 3'-5' exoribonuclease)
- DIS3L (DIS3 like exosome 3'-5' exoribonuclease)
- DIS3L2 (DIS3 like 3'-5' exoribonuclease 2)
- ENPP2 (ectonucleotide pyrophosphatase/phosphodiesterase 2)
- ENPP3 (ectonucleotide pyrophosphatase/phosphodiesterase 3)
- ERI1 (exoribonuclease 1)
- ERI2 (ERI1 exoribonuclease family member 2)
- ERI3 (ERI1 exoribonuclease family member 3)
- EXD1
- EXD2
- EXD3
- EXO1
- EXO5
- EXOG (exo/endonuclease G)
- EXOSC10 (exosome component 10)
- FAN1 (FANCD2 and FANCI associated nuclease 1)
- FEN1 (flap structure-specific endonuclease 1)
- HELZ2 (helicase with zinc finger 2)
- LOC719262
- MEIOB (meiosis specific with OB-fold)
- MGME1
- MRE11 (MRE11 homolog, double strand break repair nuclease)
- MYG1
- NME5 (NME/NM23 family member 5)
- NME7 (NME/NM23 family member 7)
- NME8 (NME/NM23 family member 8)
- NOCT (nocturnin)
- PAN2 (poly(A) specific ribonuclease subunit PAN2)
- PAN3 (poly(A) specific ribonuclease subunit PAN3)
- PARN (poly(A)-specific ribonuclease)
- PLD3 (phospholipase D family member 3)
- PLD4 (phospholipase D family member 4)
- PNLDC1
- PNPT1 (polyribonucleotide nucleotidyltransferase 1)
- POLE (DNA polymerase epsilon, catalytic subunit)
- POLG (DNA polymerase gamma, catalytic subunit)
- POLRMT (RNA polymerase mitochondrial)
- RAD50 (RAD50 double strand break repair protein)
- RAD9A (RAD9 checkpoint clamp component A)
- REXO2
- SUPV3L1 (Suv3 like RNA helicase)
- TATDN1 (TatD DNase domain containing 1)
- TATDN3 (TatD DNase domain containing 3)
- TOE1
- TREX1
- TRIR (telomerase RNA component interacting RNase)
- USB1 (U6 snRNA biogenesis phosphodiesterase 1)
- ZC3H12A (zinc finger CCCH-type containing 12A)

GO term: exonuclease activity
Catalysis of the hydrolysis of ester linkages within nucleic acids by removing nucleotide residues from the 3' or 5' end.
Identifier: GO:0004527
Parent terms: is a nuclease activity; is a hydrolase activity, acting on ester bonds
Child terms with annotated genes: phosphodiesterase I activity (4); DNA exonuclease activity (27); RNA exonuclease activity (37); 3'-5' exonuclease activity (52); 5'-3' exonuclease activity (16)
